Organism: Homo sapiens
Source: GTRD 20.06 (part 3 of 11)
Method: at least one ChIP-seq meta-cluster of the factor in the promoter, -1000 to +100 bp from the transcription start site

Bound genes, continued:
CIC CICP12 CIDEA CIDEB CIDEC CIDECP1 CIITA CILK1 CILP CILP2 CIMAP1B CIMAP1C CIMAP1D CIMAP2 CIMAP3 CIMIP1 CIMIP2B CIMIP2C CIMIP4 CIMIP5 CIMIP6 CINP CIP2A CIPC CIR1P3
CIRBP CIRBP-AS1 CIROP CIROZ CIRSR CISD1 CISD2 CISD3 CISH CISTR CIT CITED1 CITED2 CITED4 CIZ1 CKAP2 CKAP2-DT CKAP2L CKAP4 CKAP5 CKB CKLF CKLF-CMTM1 CKM CKMT2
CKMT2-AS1 CKS1B CKS2 CLASP1 CLASP2 CLASRP CLBA1 CLC CLCC1 CLCF1 CLCN1 CLCN2 CLCN3 CLCN4 CLCN5 CLCN6 CLCN7 CLCNKA CLCNKB CLDN1 CLDN10 CLDN11 CLDN12 CLDN14 CLDN14-AS1
CLDN15 CLDN16 CLDN18 CLDN19 CLDN2 CLDN23 CLDN3 CLDN34 CLDN4 CLDN5 CLDN6 CLDN7 CLDN9 CLDND1 CLDND1-AS1 CLDND2 CLEC10A CLEC11A CLEC12A CLEC12A-AS1 CLEC16A CLEC17A CLEC1A CLEC20A CLEC2A
CLEC2B CLEC2D CLEC2L CLEC3B CLEC4A CLEC4C CLEC4D CLEC4E CLEC4G CLEC4GP1 CLEC4OP CLEC5A CLEC6A CLEC7A CLEC9A CLECL1P CLGN CLHC1 CLIC1 CLIC3 CLIC4 CLIC5 CLINT1 CLIP1 CLIP2
CLIP3 CLIP4 CLK1 CLK2 CLK3 CLK4 CLMAT3 CLMB CLMN CLMP CLN3 CLN5 CLN6 CLN8 CLN8-AS1 CLNK CLNS1A CLOCK CLP1 CLPB CLPP CLPS CLPSL1 CLPSL2 CLPTM1
CLPTM1L CLPX CLRN1 CLSPN CLSTN1 CLSTN2 CLSTN3 CLTA CLTB CLTC CLTCL1 CLU CLUH CLUHP3 CLUL1 CLVS1 CLVS2 CLXN CLYBL CMAHP CMARR CMAS CMBL CMC1 CMC2
CMC4 CMIP CMKLR1 CMPK1 CMPK1P2 CMPK2 CMTM1 CMTM2 CMTM3 CMTM4 CMTM5 CMTM6 CMTM7 CMTM8 CMTR1 CMTR2 CMYA5 CNBD2 CNBP CNDP1 CNDP2 CNEP1R1 CNFN CNGA1 CNGA2
CNGA3 CNGA4 CNGB1 CNIH1 CNIH2 CNIH3 CNIH3-AS2 CNIH4 CNKSR1 CNKSR2 CNKSR3 CNMD CNN1 CNN2 CNN3 CNNM2 CNNM3 CNNM4 CNOT1 CNOT10 CNOT11 CNOT12 CNOT2 CNOT3 CNOT4
CNOT6 CNOT6L CNOT7 CNOT8 CNOT9 CNP CNPPD1 CNPY1 CNPY2 CNPY3 CNPY4 CNR1 CNR2 CNRIP1 CNST CNTD1 CNTFR CNTLN CNTN1 CNTN2 CNTN4 CNTN5 CNTNAP1 CNTNAP2 CNTNAP3
CNTNAP3B CNTNAP5 CNTNAP5-DT CNTRL CNTROB COA1 COA3 COA4 COA5 COA6 COA6-AS1 COA7 COA8 COASY COBL COBLL1 COBLP1 COCH COCH-AS1 COG1 COG2 COG3 COG4 COG5 COG6
COG7 COG8 COIL COL11A1 COL11A2 COL11A2P1 COL12A1 COL13A1 COL14A1 COL15A1 COL16A1 COL17A1 COL18A1 COL18A1-AS1 COL18A1-AS2 COL19A1 COL1A1 COL1A2 COL20A1 COL21A1 COL22A1 COL23A1 COL24A1 COL25A1 COL25A1-DT
COL26A1 COL27A1 COL2A1 COL4A1 COL4A2 COL4A2-AS1 COL4A3 COL4A4 COL5A1 COL5A2 COL5A3 COL6A1 COL6A2 COL6A3 COL6A4P1 COL7A1 COL8A1 COL8A2 COL9A1 COL9A2 COL9A3 COLCA1 COLEC11 COLEC12 COLGALT1
COLGALT2 COLQ COMMD1 COMMD10 COMMD2 COMMD3 COMMD3-BMI1 COMMD4 COMMD5 COMMD5P1 COMMD6 COMMD6P1 COMMD7 COMMD8 COMMD9 COMT COMTD1 COP1 COPA COPB1 COPB2 COPB2-DT COPE COPG1 COPG2
COPRS COPS2 COPS3 COPS4 COPS5 COPS5P2 COPS6 COPS7A COPS7B COPS8 COPS8-DT COPS9 COPZ1 COPZ2 COQ10A COQ10B COQ2 COQ3 COQ4 COQ5 COQ6 COQ7 COQ7-DT COQ8A COQ8B
COQ9 CORIN CORO1A CORO1B CORO1C CORO2A CORO2B CORO6 CORO7 CORO7-PAM16 CORT COSMOC COTL1 COX10 COX10-DT COX11 COX14 COX15 COX16 COX17 COX18 COX19 COX20 COX4I1 COX4I2
COX5A COX5B COX5BP2 COX6A1 COX6A2 COX6B1 COX6B2 COX6C COX6CP18 COX7A2 COX7A2L COX7B COX7C COX7CP3 COX8A COX8C COX8CP1 COXFA4 COXFA4L2 COXFA4L3 CP CPA1 CPA5 CPA6 CPAMD8
CPAP CPB1 CPB2-AS1 CPD CPE CPEB1 CPEB1-AS1 CPEB2 CPEB2-DT CPEB3 CPEB4 CPED1 CPLANE1 CPLANE2 CPLX1 CPLX2 CPLX3 CPM CPN1 CPN2 CPNE1 CPNE2 CPNE3 CPNE4 CPNE5
CPNE6 CPNE7 CPNE8 CPNE9 CPOX CPPED1 CPQ CPS1 CPSF1 CPSF2 CPSF3 CPSF4 CPSF4L CPSF6 CPSF7 CPT1A CPT1B CPT1C CPT2 CPTP CPVL CPXCR1 CPXM1 CPXM2 CPZ
CR1 CR1L CR2 CR392039.4 CR559946.1 CR786580.1 CRABP1 CRABP2 CRACD CRACDL CRACR2A CRACR2B CRADD CRADD-AS1 CRAMP1 CRAT CRB1 CRB2 CRB3 CRB3P1 CRBN CRCP CREB1 CREB3 CREB3L1
CREB3L2 CREB3L3 CREB3L4 CREB5 CREBBP CREBL2 CREBRF CREBZF CREG1 CREG2 CRELD1 CRELD2 CREM CRHBP CRHR1 CRHR2 CRIM1 CRIM1-DT CRIP1 CRIP2 CRIP3 CRIPT CRIPTO CRISP2 CRISP3
CRISPLD1 CRISPLD2 CRK CRKL CRLF1 CRLF2 CRLF3 CRLS1 CRMP1 CRNKL1 CROCC CROCC2 CROCCP1 CROCCP2 CROCCP3 CROT CRPPA CRPPA-AS1 CRTAC1 CRTAM CRTAP CRTC1 CRTC2 CRTC3 CRTC3-AS1
CRX CRY1 CRY2 CRYAB CRYBA1 CRYBA2 CRYBB1 CRYBB2P1 CRYBB3 CRYBG1 CRYBG2 CRYBG3 CRYGD CRYGEP CRYGGP CRYGN CRYGS CRYL1 CRYM CRYZ CRYZL1 CRYZL2P CRYZL2P-SEC16B CS CSAD
CSAG4 CSDC2 CSDE1 CSE1L CSE1L-DT CSF1 CSF1R CSF2 CSF2RA CSF2RB CSF2RBP1 CSF3 CSF3R CSGALNACT1 CSGALNACT2 CSGALNACT2-DT CSHL1 CSK CSKMT CSMD1 CSMD2 CSMD3 CSNK1A1 CSNK1A1P1 CSNK1D
CSNK1E CSNK1G1 CSNK1G2 CSNK1G3 CSNK2A1 CSNK2A2 CSNK2B CSP2 CSPG4 CSPG4P13 CSPG5 CSPP1 CSRNP1 CSRNP2 CSRNP3 CSRP1 CSRP1-AS1 CSRP2 CSRP3 CST12P CST13P CST3 CST7 CST9 CSTA
CSTB CSTF1 CSTF2 CSTF2T CSTF3 CSTF3-DT CSTP2 CSTPP1 CT55 CT62 CT66 CT70 CT75 CT83 CTAG2 CTAGE1 CTAGE10P CTAGE11P CTAGE12P CTAGE13P CTAGE14P CTAGE16P CTAGE3P CTAGE7P CTB-30L5.1
CTBP1 CTBP1-AS CTBP1-DT CTBP2 CTBS CTC1 CTCF CTCFL CTDNEP1 CTDP1 CTDP1-DT CTDSP1 CTDSP2 CTDSPL CTDSPL2 CTF1 CTF2P CTH CTHRC1 CTIF CTLA4 CTNNA1 CTNNA1-AS1 CTNNA2 CTNNAL1
CTNNB1 CTNNBIP1 CTNNBIP1-AS1 CTNNBL1 CTNND1 CTNND2 CTNS CTPS1 CTPS2 CTR9 CTRB1 CTRB2 CTRC CTRL CTSA CTSB CTSC CTSD CTSE CTSF CTSG CTSH CTSK CTSL CTSL3P
CTSO CTSS CTSV CTSW CTSZ CTTN CTTNBP2 CTTNBP2NL CTU1 CTU2 CTXN1 CTXN2 CTXND1 CUBNP3 CUEDC1 CUEDC2 CUL1 CUL2 CUL3 CUL4A CUL4B CUL5 CUL7 CUL9 CUTA
CUTALP CUTC CUX1 CUX2 CWC15 CWC22 CWC25 CWC27 CWF19L1 CWF19L2 CWH43 CX3CL1 CX3CR1 CXADR CXCL1 CXCL10 CXCL11 CXCL12 CXCL16 CXCL2 CXCL3 CXCL6 CXCL8 CXCR1 CXCR2
CXCR3 CXCR4 CXCR5 CXCR6 CXorf38 CXorf49C CXorf58 CXorf65 CXXC1 CXXC1P1 CXXC4 CXXC4-AS1 CXXC5 CXXC5-AS1 CYB561 CYB561A3 CYB561D1 CYB561D2 CYB5A CYB5B CYB5D1 CYB5D2 CYB5R1 CYB5R2 CYB5R3
CYB5R4 CYB5R5 CYBA CYBB CYBC1 CYBRD1 CYC1 CYCS CYCSP23 CYFIP1 CYFIP2 CYGB CYKILR CYLD CYLD-AS1 CYLD-AS2 CYMP CYMP-AS1 CYP11A1 CYP11B1 CYP17A1 CYP17A1-AS1 CYP19A1 CYP1A1 CYP1B1
CYP1B1-AS1 CYP20A1 CYP21A2 CYP24A1 CYP26A1 CYP26B1 CYP26C1 CYP27A1 CYP27B1 CYP27C1 CYP2A13 CYP2A7 CYP2A7P1 CYP2AB1P CYP2B7P CYP2D6 CYP2D8P CYP2E1 CYP2F1 CYP2J2 CYP2R1 CYP2S1 CYP2T1P CYP2T3P CYP2U1
CYP2U1-AS1 CYP2W1 CYP39A1 CYP3A5 CYP3A7 CYP46A1 CYP4A11 CYP4F11 CYP4F12 CYP4F2 CYP4F22 CYP4F26P CYP4F3 CYP4F32P CYP4F33P CYP4F35P CYP4F36P CYP4F44P CYP4F8 CYP4V2 CYP4X1 CYP51A1 CYP51A1-AS1 CYP7B1 CYREN
CYRIA CYRIB CYS1 CYSLTR1 CYSLTR2 CYSRT1 CYSTM1 CYTH1 CYTH2 CYTH3 CYTH4 CYTIP CYTL1 CYTOR CYYR1 CZIB CZIB-DT D2HGDH DAAM1 DAAM2 DAAM2-AS1 DAB1 DAB2 DAB2IP DACH1
DACH2 DACT1 DACT3 DACT3-AS1 DAD1 DAG1 DAGLA DAGLB DALRD3 DANCR DAND5 DAO DAP DAP-DT DAP3 DAPK1 DAPK2 DAPK3 DAPL1 DAPP1 DARS1 DARS1-AS1 DARS2 DAW1 DAXX
DAZAP1 DAZAP2 DAZL DBF4 DBF4B DBF4P3 DBH DBI DBIL5P DBN1 DBNDD1 DBNDD2 DBNL DBP DBR1 DBT DBX2 DCAF1 DCAF10 DCAF11 DCAF12 DCAF12L2 DCAF13 DCAF15 DCAF16
DCAF17 DCAF4 DCAF4L2 DCAF5 DCAF6 DCAF7 DCAF8 DCAF8-DT DCAKD DCBLD1 DCBLD2 DCC DCD DCDC1 DCDC2 DCDC2B DCDC2C DCHS1 DCHS2 DCK DCLK1 DCLK2 DCLK3 DCLRE1A DCLRE1B
DCLRE1C DCP1A DCP1B DCP2 DCPH1 DCPS DCST1-AS1 DCSTAMP DCT DCTD DCTN1 DCTN2 DCTN3 DCTN4 DCTN5 DCTN6 DCTN6-DT DCTPP1 DCUN1D1 DCUN1D2 DCUN1D3 DCUN1D4 DCUN1D5 DCXR DCXR-DT
DDA1 DDAH1 DDAH2 DDB1 DDB2 DDC DDC-AS1 DDERMMAL DDHD1 DDHD1-DT DDHD2 DDI1 DDI2 DDIAS DDIT3 DDIT4 DDIT4L DDIT4L-AS1 DDN DDN-AS1 DDO DDOST DDR1 DDR2 DDRGK1
DDX1 DDX10 DDX11 DDX11-AS1 DDX11L10 DDX11L17 DDX11L2 DDX11L5 DDX17 DDX18 DDX18P1 DDX18P3 DDX19A DDX19A-DT DDX19B DDX20 DDX20P1 DDX21 DDX23 DDX24 DDX25 DDX27 DDX28 DDX31 DDX39A
DDX39B DDX39B-AS1 DDX3X DDX3Y DDX4 DDX41 DDX42 DDX43 DDX43P3 DDX46 DDX47 DDX49 DDX5 DDX50 DDX51 DDX52 DDX53 DDX54 DDX55 DDX56 DDX59 DDX59-AS1 DDX6 DDX60 DDX60L
DEAF1 DECR1 DECR2 DEDD DEDD2 DEF6 DEF8 DEFA11P DEFA5 DEFA6 DEFA8P DEFB1 DEFB109F DEFB124 DEFB125 DEFB126 DEFB130C DEFB130D DEFB132 DEFB134 DEFB136 DEGS1 DEGS2 DEK DELE1
DELEC1 DEMA1 DENND10 DENND11 DENND1A DENND1B DENND1C DENND2A DENND2B DENND2C DENND2D DENND3 DENND3-AS1 DENND4A DENND4B DENND4C DENND5A DENND5B DENND5B-AS1 DENND6A DENND6A-DT DENND6B DENR DEPDC1 DEPDC1-AS1
DEPDC1B DEPDC4 DEPDC5 DEPDC7 DEPP1 DEPTOR DERA DERL1 DERL2 DERL3 DES DESI1 DESI2 DET1 DEUP1 DEXI DFFA DFFB DFFBP1 DGAT1 DGAT2 DGAT2-DT DGAT2L7P DGCR2 DGCR5-1
DGCR6L DGCR8 DGKA DGKB DGKD DGKE DGKG DGKH DGKI DGKK DGKQ DGKZ DGLUCY DGUOK DGUOK-AS1 DHCR24 DHCR7 DHCR7-DT DHDDS DHDH DHFR DHFR2 DHH DHH-AS1 DHODH
DHPS DHRS1 DHRS11 DHRS12 DHRS13 DHRS2 DHRS3 DHRS4 DHRS4-AS1 DHRS4L1 DHRS4L2 DHRS7 DHRS7B DHRS9 DHTKD1 DHX15 DHX16 DHX29 DHX30 DHX32 DHX33 DHX34 DHX35 DHX36 DHX37
DHX38 DHX40 DHX57 DHX58 DHX8 DHX9 DIABLO DIAPH1 DIAPH1-AS1 DIAPH2 DIAPH2-AS1 DIAPH3 DICER1 DICER1-AS1 DIDO1 DIMT1 DIO1 DIO3 DIO3OS DIP2A DIP2B DIP2C DIP2C-AS2 DIPK1A DIPK1B
DIPK1C DIPK2A DIPK2B DIRAS1 DIRAS2 DIRAS3 DIRC3 DIS3 DIS3L DIS3L-AS1 DIS3L2 DISC1 DISP1 DISP2 DISP3 DIXDC1 DKC1 DKFZP434A062 DKK1 DKK2 DKK3 DKK4 DKKL1 DLAT DLC1
DLD DLEC1 DLEC1P1 DLEU1-AS1 DLEU2 DLEU7-AS1 DLG1 DLG1-AS1 DLG2 DLG3 DLG3-AS1 DLG4 DLG5 DLGAP1 DLGAP1-AS3 DLGAP1-AS4 DLGAP1-AS6 DLGAP2 DLGAP2-AS1 DLGAP3 DLGAP4 DLGAP4-AS1 DLGAP5 DLK1 DLK2
DLL1 DLL3 DLL4 DLST DLX1 DLX2 DLX2-DT DLX3 DLX4 DLX5 DLX6 DMAC1 DMAC2 DMAC2L DMAP1 DMBT1L1 DMC1 DMD DMGDH DMKN DMP1-AS1 DMPK DMRT1 DMRT2 DMRT3
DMRTA1 DMRTA2 DMRTB1 DMRTC2 DMTF1 DMTF1-AS1 DMTN DMWD DMXL1 DMXL2 DNA2 DNAAF1 DNAAF10 DNAAF11 DNAAF19 DNAAF2 DNAAF3 DNAAF3-AS1 DNAAF4 DNAAF4-CCPG1 DNAAF5 DNAAF6 DNAAF8 DNAAF9 DNAH1
DNAH10 DNAH11 DNAH12 DNAH14 DNAH17 DNAH2 DNAH3 DNAH6 DNAH7 DNAH8 DNAH9 DNAI1 DNAI2 DNAI3 DNAI4 DNAI7 DNAJA1 DNAJA2 DNAJA2-DT DNAJA3 DNAJA4 DNAJA4-DT DNAJB1 DNAJB11 DNAJB12
DNAJB13 DNAJB14 DNAJB2 DNAJB3 DNAJB4 DNAJB5 DNAJB5-DT DNAJB6 DNAJB6P1 DNAJB6P4 DNAJB6P5 DNAJB7 DNAJB8-AS1 DNAJB9 DNAJC1 DNAJC10 DNAJC11 DNAJC13 DNAJC14 DNAJC16 DNAJC17 DNAJC18 DNAJC19 DNAJC19P4 DNAJC2
DNAJC21 DNAJC22 DNAJC24 DNAJC25 DNAJC25-GNG10 DNAJC27 DNAJC27-AS1 DNAJC28 DNAJC3 DNAJC3-DT DNAJC30 DNAJC4 DNAJC5 DNAJC5G DNAJC6 DNAJC7 DNAJC8 DNAJC9 DNAJC9-AS1 DNAL1 DNAL4 DNALI1 DNASE1 DNASE1L1 DNASE1L2
DNASE1L3 DNASE2 DNASE2B DND1 DNER DNHD1 DNLZ DNM1 DNM1L DNM1P46 DNM1P47 DNM2 DNM3 DNMBP DNMT1 DNMT3A DNMT3B DNPEP DNPEP-AS1 DNPH1 DNTT DNTTIP1 DNTTIP2 DOC2A DOC2B
DOCK1 DOCK10 DOCK11 DOCK2 DOCK3 DOCK4 DOCK5 DOCK6 DOCK7 DOCK7-DT DOCK8 DOCK8-AS1 DOCK9 DOHH DOK1 DOK2 DOK3 DOK4 DOK5 DOK6 DOK7 DOLK DOLPP1 DONSON DOP1A
DOP1B DORIP1 DOT1L DOT1L-AS1 DPAGT1 DPCD DPEP1 DPEP2 DPEP3 DPF1 DPF2 DPF3 DPH1 DPH2 DPH3 DPH3P2 DPH5 DPH5-DT DPH6 DPH6-DT DPH7 DPM1 DPM2 DPM3 DPP10
DPP10-AS1 DPP3 DPP4 DPP6 DPP7 DPP8 DPP9 DPPA4 DPPA4P2 DPPA5 DPRXP4 DPT DPY19L1 DPY19L2 DPY19L2P1 DPY19L2P2 DPY19L2P3 DPY19L2P4 DPY19L2P5 DPY19L3 DPY19L3-DT DPY19L4 DPY19L4P2 DPY30 DPYD
DPYS DPYSL2 DPYSL3 DPYSL4 DPYSL5 DQX1 DR1 DRAM1 DRAM2 DRAP1 DRAXIN DRC1 DRC10 DRC11 DRC12 DRC2 DRC3 DRC4 DRC5 DRC7 DRC8 DRC9 DRD1 DRD2 DRD4
DRD5 DRG1 DRG2 DRGX DROSHA DRP2 DSC2 DSC3 DSCAM DSCAML1 DSCC1 DSCR10 DSCR9 DSE DSEL DSEL-AS1 DSG2 DSN1 DSP DSP-AS1 DST DSTN DSTNP2 DSTNP3 DSTYK
DTD1 DTD2 DTHD1 DTL DTNA DTNB DTNBP1 DTWD1 DTWD2 DTX1 DTX2 DTX2P1-UPK3BP1-PMS2P11 DTX3 DTX3L DTX4 DTYMK DUBR DUOX1 DUOX2 DUOXA1 DUS1L DUS2 DUS3L DUS4L DUSP1
DUSP10 DUSP11 DUSP12 DUSP13B DUSP14 DUSP15 DUSP16 DUSP18 DUSP19 DUSP2 DUSP21 DUSP22 DUSP23 DUSP26 DUSP28 DUSP29 DUSP3 DUSP4 DUSP5 DUSP6 DUSP7 DUSP8 DUSP9 DUT DUT-AS1
DUTP4 DUTP6 DUX4 DUX4L16 DUX4L17 DUX4L18 DUX4L19 DUX4L26 DUX4L34 DUX4L37 DUX4L47 DUX4L8 DVL1 DVL2 DVL3 DXO DYDC1 DYDC2 DYM DYM-AS1 DYNAP DYNC1H1 DYNC1I1 DYNC1I2 DYNC1LI1
DYNC1LI2 DYNC1LI2-DT DYNC2H1 DYNC2I1 DYNC2I2 DYNC2LI1 DYNLL1 DYNLL2 DYNLL2-DT DYNLRB1 DYNLRB2 DYNLT1 DYNLT2 DYNLT2B DYNLT3 DYNLT4 DYNLT5 DYRK1A DYRK1B DYRK2 DYRK3 DYRK3-AS1 DYRK4 DYSF DZANK1
DZIP1 DZIP1L DZIP3 E2F1 E2F2 E2F3 E2F4 E2F5 E2F6 E2F7 E2F8 E4F1 EAF1 EAF2 EAPP EARS2 EBAG9 EBAG9P1 EBF1 EBF2 EBF3 EBF4 EBI3 EBLN3P EBNA1BP2
EBP EBPL ECD ECE1 ECE1-AS1 ECE2 ECEL1 ECEL1P2 ECH1 ECHDC1 ECHDC2 ECHDC3 ECHS1 ECI1 ECI2 ECI2-DT ECM1 ECM2 ECPAS ECRG4 ECSCR ECSIT ECT2 ECT2L EDA
EDA2R EDAR EDARADD EDC3 EDC4 EDDM13 EDEM1 EDEM2 EDEM3 EDF1 EDIL3 EDIL3-DT EDN1 EDN2 EDNRA EDNRB EDRF1 EDRF1-DT EEA1 EED EEF1A1 EEF1A1P23 EEF1A1P25 EEF1A1P36 EEF1A2
EEF1AKMT1 EEF1AKMT2 EEF1AKMT3 EEF1B2 EEF1B2P7 EEF1D EEF1E1 EEF1G EEF2 EEF2K EEF2KMT EEFSEC EEIG1 EEIG2 EEPD1 EFCAB10 EFCAB11 EFCAB12 EFCAB13 EFCAB14 EFCAB14-AS1 EFCAB3 EFCAB5 EFCAB6 EFCAB6-DT
EFCAB7 EFCAB9 EFCC1 EFEMP1 EFEMP2 EFHB EFHC1 EFHC2 EFHD1 EFHD2 EFL1 EFNA1 EFNA2 EFNA3 EFNA4 EFNA4-EFNA3 EFNA5 EFNB1 EFNB2 EFNB3 EFR3A EFR3B EFS EFTUD2 EGF
EGFL6 EGFL7 EGFL8 EGFLAM EGFLAM-AS4 EGFR EGLN1 EGLN2 EGLN3 EGR1 EGR2 EGR3 EGR4 EHBP1 EHBP1-AS1 EHBP1L1 EHD1 EHD2 EHD3 EHD4 EHF EHHADH EHMT1 EHMT2 EHMT2-AS1
EI24 EI24P1 EI24P6 EID1 EID2 EID2B EID3 EIF1 EIF1AD EIF1AX EIF1AX-AS1 EIF1B EIF1P5 EIF2A EIF2AK1 EIF2AK2 EIF2AK3 EIF2AK3-DT EIF2AK4 EIF2AP3 EIF2B1 EIF2B2 EIF2B3 EIF2B4 EIF2B5
EIF2D EIF2S1 EIF2S2 EIF2S3 EIF2S3B EIF3A EIF3B EIF3D EIF3E EIF3F EIF3G EIF3H EIF3I EIF3J EIF3J-DT EIF3K EIF3L EIF3M EIF4A1 EIF4A2 EIF4A3 EIF4B EIF4BP5 EIF4E EIF4E1B
EIF4E2 EIF4E3 EIF4EBP1 EIF4EBP2 EIF4EBP3 EIF4ENIF1 EIF4G1 EIF4G2 EIF4G3 EIF4H EIF5 EIF5A EIF5A2 EIF5AP2 EIF5B EIF6 EIPR1 ELAC1 ELAC2 ELANE ELAPOR1 ELAPOR2 ELAVL1 ELAVL2 ELAVL4
ELF1 ELF2 ELF3 ELF4 ELFN1-AS1 ELFN2 ELK1 ELK1P1 ELK3 ELK4 ELL ELL2 ELL3 ELMO1 ELMO2 ELMO3 ELMOD1 ELMOD2 ELMOD3 ELN ELN-AS1 ELOA ELOA-AS1 ELOA2 ELOB
ELOBP1 ELOBP2 ELOC ELOF1 ELOVL1 ELOVL2 ELOVL2-AS1 ELOVL3 ELOVL4 ELOVL5 ELOVL6 ELOVL7 ELP1 ELP2 ELP3 ELP4 ELP5 ELP6 ELSPBP1 EMB EMBP1 EMC1 EMC1-AS1 EMC10 EMC2
EMC3 EMC4 EMC6 EMC7 EMC8 EMC9 EMCN EMD EME1 EME2 EMG1 EMG1-1 EMID1 EMILIN1 EMILIN2 EMILIN3 EML1 EML2 EML2-AS1 EML3 EML4 EML4-AS1 EML5 EML6 EMP1
EMP2 EMP3 EMSY EMSY-DT EMX1 EMX2 EMX2OS EN1 EN2 EN2-DT ENAH ENAM ENC1 ENDOD1 ENDOG ENDOU ENDOV ENG ENGASE ENHO ENKD1 ENKUR ENO1 ENO1-AS1 ENO1P1
ENO2 ENO3 ENO4 ENOPH1 ENOSF1 ENOX1 ENOX2 ENPEP ENPP1 ENPP2 ENPP3 ENPP4 ENPP5 ENPP6 ENPP7 ENPP7P10 ENPP7P7 ENSA ENSG00000004866 ENSG00000063587 ENSG00000064489 ENSG00000073905 ENSG00000100101 ENSG00000103472 ENSG00000105793
ENSG00000105889 ENSG00000105988 ENSG00000106540 ENSG00000111671 ENSG00000111780 ENSG00000111850 ENSG00000112541 ENSG00000115239 ENSG00000116957 ENSG00000118976 ENSG00000119812 ENSG00000120341 ENSG00000120709 ENSG00000122043 ENSG00000122872 ENSG00000123009 ENSG00000124224 ENSG00000124593 ENSG00000125514 ENSG00000125695 ENSG00000126861 ENSG00000128438 ENSG00000128692 ENSG00000130201 ENSG00000130703
ENSG00000132204 ENSG00000133808 ENSG00000133961 ENSG00000136315 ENSG00000137843 ENSG00000139323 ENSG00000140650 ENSG00000141028 ENSG00000141858 ENSG00000141979 ENSG00000142539 ENSG00000144455 ENSG00000144785 ENSG00000145075 ENSG00000145391 ENSG00000145835 ENSG00000145979 ENSG00000146147 ENSG00000148362 ENSG00000149557 ENSG00000150526 ENSG00000151067 ENSG00000151327 ENSG00000151611 ENSG00000152926
ENSG00000154874 ENSG00000155070 ENSG00000156273 ENSG00000157306 ENSG00000158169 ENSG00000158482 ENSG00000158747 ENSG00000159216 ENSG00000159239 ENSG00000159247 ENSG00000159712 ENSG00000162685 ENSG00000162840 ENSG00000163156 ENSG00000163602 ENSG00000164053 ENSG00000164393 ENSG00000164616 ENSG00000165121 ENSG00000166104 ENSG00000166272 ENSG00000166848 ENSG00000166984 ENSG00000167459 ENSG00000167774
ENSG00000167807 ENSG00000168746 ENSG00000168852 ENSG00000169075 ENSG00000169084 ENSG00000169093 ENSG00000169253 ENSG00000170089 ENSG00000170919 ENSG00000171483 ENSG00000171570 ENSG00000171714 ENSG00000172014 ENSG00000172186 ENSG00000172746 ENSG00000172971 ENSG00000172974 ENSG00000173366 ENSG00000174028 ENSG00000174403 ENSG00000174678 ENSG00000174840 ENSG00000174977 ENSG00000175170 ENSG00000175604
ENSG00000175741 ENSG00000175841 ENSG00000176007 ENSG00000176043 ENSG00000176124 ENSG00000176183 ENSG00000176222 ENSG00000176243 ENSG00000176659 ENSG00000176700 ENSG00000176882 ENSG00000176912 ENSG00000176933 ENSG00000176998 ENSG00000177173 ENSG00000177197 ENSG00000177261 ENSG00000177337 ENSG00000177418 ENSG00000177447 ENSG00000177738 ENSG00000177770 ENSG00000177776 ENSG00000177822 ENSG00000177855
ENSG00000178081 ENSG00000178082 ENSG00000178146 ENSG00000178631 ENSG00000178636 ENSG00000178660 ENSG00000178734 ENSG00000178836 ENSG00000178882 ENSG00000179038 ENSG00000179082 ENSG00000179101 ENSG00000179277 ENSG00000179342 ENSG00000179362 ENSG00000179899 ENSG00000179967 ENSG00000180015 ENSG00000180071 ENSG00000180105 ENSG00000180385 ENSG00000180581 ENSG00000180610 ENSG00000180867 ENSG00000181097
ENSG00000181101 ENSG00000181135 ENSG00000181222 ENSG00000181227 ENSG00000181511 ENSG00000181741 ENSG00000182057 ENSG00000182109 ENSG00000182257 ENSG00000182347 ENSG00000182351 ENSG00000182621 ENSG00000182625 ENSG00000182814 ENSG00000182912 ENSG00000182921 ENSG00000183308 ENSG00000183514 ENSG00000183674 ENSG00000183688 ENSG00000183929 ENSG00000184012 ENSG00000184068 ENSG00000184188 ENSG00000184220
ENSG00000184303 ENSG00000184414 ENSG00000184523 ENSG00000185168 ENSG00000185221 ENSG00000185638 ENSG00000185834 ENSG00000185960 ENSG00000186047 ENSG00000186152 ENSG00000186184 ENSG00000186301 ENSG00000186369 ENSG00000186448 ENSG00000186493 ENSG00000186743 ENSG00000186854 ENSG00000186940 ENSG00000187172 ENSG00000187534 ENSG00000187536 ENSG00000187695 ENSG00000187952 ENSG00000187999 ENSG00000188002
ENSG00000188086 ENSG00000188185 ENSG00000188223 ENSG00000188280 ENSG00000188314 ENSG00000188365 ENSG00000188459 ENSG00000188460 ENSG00000188646 ENSG00000188707 ENSG00000188985 ENSG00000196096 ENSG00000196114 ENSG00000196266 ENSG00000196295 ENSG00000196301 ENSG00000196433 ENSG00000196593 ENSG00000196605 ENSG00000196656 ENSG00000196741 ENSG00000196826 ENSG00000196951 ENSG00000197099 ENSG00000197182
ENSG00000197214 ENSG00000197536 ENSG00000197582 ENSG00000197744 ENSG00000197794 ENSG00000197912 ENSG00000197943 ENSG00000198106 ENSG00000198134 ENSG00000198211 ENSG00000198454 ENSG00000198526 ENSG00000198658 ENSG00000198788 ENSG00000198923 ENSG00000198948 ENSG00000199415 ENSG00000199480 ENSG00000199691 ENSG00000199883 ENSG00000200084 ENSG00000200091 ENSG00000200304 ENSG00000200379 ENSG00000200488
ENSG00000200649 ENSG00000200783 ENSG00000201078 ENSG00000201428 ENSG00000201510 ENSG00000201533 ENSG00000201581 ENSG00000201592 ENSG00000202093 ENSG00000202099 ENSG00000202249 ENSG00000202360 ENSG00000202512 ENSG00000203307 ENSG00000203321 ENSG00000203395 ENSG00000203397 ENSG00000203414 ENSG00000203441 ENSG00000203497 ENSG00000203546 ENSG00000203616 ENSG00000203706 ENSG00000203709 ENSG00000203761
ENSG00000203804 ENSG00000204003 ENSG00000204011 ENSG00000204053 ENSG00000204055 ENSG00000204060 ENSG00000204121 ENSG00000204183 ENSG00000204188 ENSG00000204352 ENSG00000204429 ENSG00000204434 ENSG00000204584 ENSG00000204685 ENSG00000204709 ENSG00000204791 ENSG00000204860 ENSG00000204894 ENSG00000205018 ENSG00000205056 ENSG00000205360 ENSG00000205424 ENSG00000205464 ENSG00000205534 ENSG00000205579
ENSG00000205622 ENSG00000205716 ENSG00000205794 ENSG00000205971 ENSG00000206120 ENSG00000206145 ENSG00000206168 ENSG00000206417 ENSG00000206549 ENSG00000206828 ENSG00000211643 ENSG00000211673 ENSG00000211674 ENSG00000211678 ENSG00000211683 ENSG00000212127 ENSG00000212541 ENSG00000212743 ENSG00000212789 ENSG00000212978 ENSG00000213003 ENSG00000213016 ENSG00000213018 ENSG00000213028 ENSG00000213036
ENSG00000213050 ENSG00000213061 ENSG00000213073 ENSG00000213076 ENSG00000213078 ENSG00000213080 ENSG00000213082 ENSG00000213118 ENSG00000213120 ENSG00000213126 ENSG00000213133 ENSG00000213148 ENSG00000213149 ENSG00000213150 ENSG00000213159 ENSG00000213160 ENSG00000213172 ENSG00000213177 ENSG00000213184 ENSG00000213194 ENSG00000213197 ENSG00000213201 ENSG00000213204 ENSG00000213205 ENSG00000213228
ENSG00000213232 ENSG00000213247 ENSG00000213253 ENSG00000213277 ENSG00000213279 ENSG00000213297 ENSG00000213300 ENSG00000213331 ENSG00000213332 ENSG00000213362 ENSG00000213368 ENSG00000213376 ENSG00000213383 ENSG00000213386 ENSG00000213409 ENSG00000213430 ENSG00000213433 ENSG00000213434 ENSG00000213438 ENSG00000213450 ENSG00000213453 ENSG00000213483 ENSG00000213513 ENSG00000213522 ENSG00000213539
ENSG00000213540 ENSG00000213543 ENSG00000213560 ENSG00000213569 ENSG00000213587 ENSG00000213590 ENSG00000213601 ENSG00000213612 ENSG00000213630 ENSG00000213645 ENSG00000213650 ENSG00000213653 ENSG00000213673 ENSG00000213697 ENSG00000213707 ENSG00000213711 ENSG00000213724 ENSG00000213730 ENSG00000213735 ENSG00000213755 ENSG00000213763 ENSG00000213770 ENSG00000213772 ENSG00000213785 ENSG00000213786
ENSG00000213790 ENSG00000213857 ENSG00000213866 ENSG00000213877 ENSG00000213888 ENSG00000213904 ENSG00000213926 ENSG00000213946 ENSG00000213956 ENSG00000213959 ENSG00000213964 ENSG00000213985 ENSG00000213987 ENSG00000213999 ENSG00000214009 ENSG00000214018 ENSG00000214031 ENSG00000214041 ENSG00000214045 ENSG00000214077 ENSG00000214106 ENSG00000214111 ENSG00000214132 ENSG00000214145 ENSG00000214189
ENSG00000214190 ENSG00000214200 ENSG00000214210 ENSG00000214264 ENSG00000214265 ENSG00000214273 ENSG00000214330 ENSG00000214347 ENSG00000214369 ENSG00000214439 ENSG00000214455 ENSG00000214525 ENSG00000214533 ENSG00000214534 ENSG00000214546 ENSG00000214559 ENSG00000214593 ENSG00000214646 ENSG00000214659 ENSG00000214743 ENSG00000214796 ENSG00000214807 ENSG00000214812 ENSG00000214815 ENSG00000214820
ENSG00000214825 ENSG00000214826 ENSG00000214867 ENSG00000214875 ENSG00000214888 ENSG00000214900 ENSG00000214904 ENSG00000214973 ENSG00000214975 ENSG00000214999 ENSG00000215006 ENSG00000215023 ENSG00000215034 ENSG00000215049 ENSG00000215067 ENSG00000215094 ENSG00000215096 ENSG00000215102 ENSG00000215105 ENSG00000215117 ENSG00000215146 ENSG00000215154 ENSG00000215156 ENSG00000215158 ENSG00000215165
ENSG00000215179 ENSG00000215184 ENSG00000215199 ENSG00000215237 ENSG00000215288 ENSG00000215311 ENSG00000215317 ENSG00000215349 ENSG00000215353 ENSG00000215367 ENSG00000215368 ENSG00000215380 ENSG00000215398 ENSG00000215440 ENSG00000215447 ENSG00000215448 ENSG00000215452 ENSG00000215464 ENSG00000215477 ENSG00000215483 ENSG00000215486 ENSG00000215493 ENSG00000215572 ENSG00000215720 ENSG00000215734
ENSG00000215765 ENSG00000215790 ENSG00000215802 ENSG00000215811 ENSG00000215838 ENSG00000215840 ENSG00000215871 ENSG00000215873 ENSG00000215878 ENSG00000215893 ENSG00000215900 ENSG00000215905 ENSG00000215909 ENSG00000216307 ENSG00000216331 ENSG00000216412 ENSG00000216439 ENSG00000216657 ENSG00000216676 ENSG00000216687 ENSG00000216721 ENSG00000216723 ENSG00000216775 ENSG00000216966 ENSG00000217027
ENSG00000217094 ENSG00000217159 ENSG00000217178 ENSG00000217314 ENSG00000217372 ENSG00000217416 ENSG00000217447 ENSG00000217488 ENSG00000217585 ENSG00000217624 ENSG00000217643 ENSG00000217686 ENSG00000217746 ENSG00000217769 ENSG00000217783 ENSG00000217801 ENSG00000217805 ENSG00000217825 ENSG00000217862 ENSG00000217950 ENSG00000218018 ENSG00000218027 ENSG00000218048 ENSG00000218073 ENSG00000218175
ENSG00000218180 ENSG00000218187 ENSG00000218189 ENSG00000218198 ENSG00000218213 ENSG00000218226 ENSG00000218283 ENSG00000218300 ENSG00000218350 ENSG00000218363 ENSG00000218418 ENSG00000218502 ENSG00000218586 ENSG00000218596 ENSG00000218617 ENSG00000218672 ENSG00000218676 ENSG00000218749 ENSG00000218868 ENSG00000218890 ENSG00000218980 ENSG00000219088 ENSG00000219159 ENSG00000219186 ENSG00000219222
ENSG00000219274 ENSG00000219294 ENSG00000219298 ENSG00000219507 ENSG00000219529 ENSG00000219553 ENSG00000219565 ENSG00000219681 ENSG00000219682 ENSG00000219700 ENSG00000219881 ENSG00000219891 ENSG00000219926 ENSG00000219986 ENSG00000219993 ENSG00000220125 ENSG00000220131 ENSG00000220139 ENSG00000220204 ENSG00000220240 ENSG00000220267 ENSG00000220347 ENSG00000220412 ENSG00000220483 ENSG00000220583
ENSG00000220635 ENSG00000220643 ENSG00000220660 ENSG00000220666 ENSG00000220734 ENSG00000220745 ENSG00000220804 ENSG00000220884 ENSG00000220924 ENSG00000221031 ENSG00000221184 ENSG00000221514 ENSG00000221990 ENSG00000222438 ENSG00000222439 ENSG00000222604 ENSG00000223282 ENSG00000223377 ENSG00000223396 ENSG00000223398 ENSG00000223401 ENSG00000223403 ENSG00000223419 ENSG00000223473 ENSG00000223475
ENSG00000223478 ENSG00000223488 ENSG00000223495 ENSG00000223508 ENSG00000223509 ENSG00000223519 ENSG00000223539 ENSG00000223544 ENSG00000223546 ENSG00000223559 ENSG00000223595 ENSG00000223599 ENSG00000223612 ENSG00000223621 ENSG00000223635 ENSG00000223646 ENSG00000223650 ENSG00000223653 ENSG00000223657 ENSG00000223669 ENSG00000223714 ENSG00000223723 ENSG00000223725 ENSG00000223734 ENSG00000223741
ENSG00000223745 ENSG00000223749 ENSG00000223751 ENSG00000223768 ENSG00000223782 ENSG00000223787 ENSG00000223791 ENSG00000223797 ENSG00000223799 ENSG00000223803 ENSG00000223804 ENSG00000223813 ENSG00000223828 ENSG00000223847 ENSG00000223849 ENSG00000223873 ENSG00000223878 ENSG00000223884 ENSG00000223896 ENSG00000223897 ENSG00000223920 ENSG00000223935 ENSG00000223965 ENSG00000223986 ENSG00000224003
ENSG00000224014 ENSG00000224027 ENSG00000224032 ENSG00000224040 ENSG00000224043 ENSG00000224063 ENSG00000224066 ENSG00000224067 ENSG00000224078 ENSG00000224080 ENSG00000224082 ENSG00000224086 ENSG00000224093 ENSG00000224097 ENSG00000224110 ENSG00000224128 ENSG00000224129 ENSG00000224144 ENSG00000224157 ENSG00000224159 ENSG00000224160 ENSG00000224167 ENSG00000224172 ENSG00000224183 ENSG00000224187
ENSG00000224220 ENSG00000224232 ENSG00000224237 ENSG00000224238 ENSG00000224277 ENSG00000224307 ENSG00000224309 ENSG00000224311 ENSG00000224318 ENSG00000224321 ENSG00000224324 ENSG00000224334 ENSG00000224337 ENSG00000224341 ENSG00000224358 ENSG00000224361 ENSG00000224366 ENSG00000224367 ENSG00000224388 ENSG00000224407 ENSG00000224410 ENSG00000224412 ENSG00000224418 ENSG00000224430 ENSG00000224441
ENSG00000224447 ENSG00000224448 ENSG00000224458 ENSG00000224459 ENSG00000224465 ENSG00000224466 ENSG00000224467 ENSG00000224471 ENSG00000224476 ENSG00000224486 ENSG00000224497 ENSG00000224505 ENSG00000224535 ENSG00000224540 ENSG00000224553 ENSG00000224555 ENSG00000224563 ENSG00000224565 ENSG00000224566 ENSG00000224579 ENSG00000224604 ENSG00000224614 ENSG00000224616 ENSG00000224620 ENSG00000224629

Factor: KMT2A (lysine methyltransferase 2A)
